Organism: Homo sapiens
Source: Harmonizome dataset DisGeNET Gene-Disease Associations
Set type: disease
Association: gene-disease associations curated from genetic association studies
Measurement: genetic association by data aggregation from genome-wide association and other genetic association studies

Genes (89):
- RPGR (retinitis pigmentosa GTPase regulator)
- NBN (nibrin)
- MEN1 (menin 1)
- ENPP1 (ectonucleotide pyrophosphatase/phosphodiesterase 1)
- SLC26A4 (solute carrier family 26 member 4)
- PORCN (porcupine O-acyltransferase)
- FLNB (filamin B)
- IKBKG (inhibitor of nuclear factor kappa B kinase regulatory subunit gamma)
- RAB40AL (RAB40A like)
- OPA1 (OPA1 mitochondrial dynamin like GTPase)
- KCNJ10 (potassium inwardly rectifying channel subfamily J member 10)
- KLF6 (KLF transcription factor 6)
- IDUA (alpha-L-iduronidase)
- AP1B1 (adaptor related protein complex 1 subunit beta 1)
- SPTBN4 (spectrin beta, non-erythrocytic 4)
- ATP1A1 (ATPase Na+/K+ transporting subunit alpha 1)
- CAT (catalase)
- ITPR1 (inositol 1,4,5-trisphosphate receptor type 1)
- AP1S2 (adaptor related protein complex 1 subunit sigma 2)
- MCU (mitochondrial calcium uniporter)
- ZNHIT6 (zinc finger HIT-type containing 6)
- FGF10 (fibroblast growth factor 10)
- PIGB (phosphatidylinositol glycan anchor biosynthesis class B)
- PTGDS (prostaglandin D2 synthase)
- PEX13 (peroxisomal biogenesis factor 13)
- MYH9 (myosin heavy chain 9)
- KCNQ4 (potassium voltage-gated channel subfamily Q member 4)
- WT1 (WT1 transcription factor)
- SIX1 (SIX homeobox 1)
- RPS28 (ribosomal protein S28)
- GJB3 (gap junction protein beta 3)
- TPP1 (tripeptidyl peptidase 1)
- HOXA2 (homeobox A2)
- PAX2 (paired box 2)
- FCGR1A (Fc gamma receptor Ia)
- MYH14 (myosin heavy chain 14)
- NPC1 (NPC intracellular cholesterol transporter 1)
- TRRAP (transformation/transcription domain associated protein)
- SLITRK6 (SLIT and NTRK like family member 6)
- MIA2 (MIA SH3 domain ER export factor 2)
- DSPP (dentin sialophosphoprotein)
- GJA1 (gap junction protein alpha 1)
- FGFR3 (fibroblast growth factor receptor 3)
- COL11A2 (collagen type XI alpha 2 chain)
- CHD7 (chromodomain helicase DNA binding protein 7)
- CXCR4 (C-X-C motif chemokine receptor 4)
- P2RX2 (purinergic receptor P2X 2)
- ABCA12 (ATP binding cassette subfamily A member 12)
- WFS1 (wolframin ER transmembrane glycoprotein)
- PAX1 (paired box 1)
- EDNRB (endothelin receptor type B)
- ANKH (ANKH inorganic pyrophosphate transport regulator)
- SEMA3E (semaphorin 3E)
- PAX6 (paired box 6)
- SLC12A2 (solute carrier family 12 member 2)
- XBP1 (X-box binding protein 1)
- POU3F4 (POU class 3 homeobox 4)
- INSR (insulin receptor)
- SOD2 (superoxide dismutase 2)
- GJB2 (gap junction protein beta 2)
- ATP5F1D (ATP synthase F1 subunit delta)
- TECTA (tectorin alpha)
- HSPA4 (heat shock protein family A (Hsp70) member 4)
- APC2 (APC regulator of Wnt signaling pathway 2)
- LOXHD1 (lipoxygenase homology PLAT domains 1)
- GNAQ (G protein subunit alpha q)
- ZAN (zonadhesin)
- FGFR2 (fibroblast growth factor receptor 2)
- EYA1 (EYA transcriptional coactivator and phosphatase 1)
- GJB6 (gap junction protein beta 6)
- GNAS (GNAS complex locus)
- BBS10 (Bardet-Biedl syndrome 10)
- ILDR1 (immunoglobulin like domain containing receptor 1)
- HGD (homogentisate 1,2-dioxygenase)
- SLC7A8 (solute carrier family 7 member 8)
- SMPX (small muscle protein X-linked)
- WDR37 (WD repeat domain 37)
- COL11A1 (collagen type XI alpha 1 chain)
- ATP1B1 (ATPase Na+/K+ transporting subunit beta 1)
- ACE (angiotensin I converting enzyme)
- COX8A (cytochrome c oxidase subunit 8A)
- LTBP3 (latent transforming growth factor beta binding protein 3)
- DNAH11 (dynein axonemal heavy chain 11)
- SYNE4 (spectrin repeat containing nuclear envelope family member 4)
- GSDME (gasdermin E)
- BDNF (brain derived neurotrophic factor)
- CDH11 (cadherin 11)
- AMMECR1 (AMMECR nuclear protein 1)
- POLR3A (RNA polymerase III subunit A)

Gene set: Hearing Loss
A general term for the complete or partial loss of the ability to hear from one or both ears. (Experimental Factor Ontology, EFO_0004238)
Link: https://www.disgenet.org/browser/0/1/0/C0497219
